Organism: Rattus norvegicus
Source: Alliance of Genome Resources disease annotations
Evidence codes: IEA electronic annotation

Associated genes (1):
- Cdk10 (cyclin-dependent kinase 10): implicated via orthology, IEA based on CDK10 (Hsa)

Disease: Al Kaissi syndrome
An autosomal recessive intellectual developmental disorder characterized by growth retardation, spine malformation, particularly of the cervical spine, dysmorphic facial features, and delayed psychomotor development with moderate to severe intellectual disability that has material basis in homozygous mutation in the CDK10 gene on chromosome 16q24.
Identifier: DOID:0070738
Synonyms: ALKAS; CDK10-related condition; growth retardation, spine malformation, dysmorphic facies, and developmental delay
Parent terms: is a autosomal recessive intellectual developmental disorder; is a syndrome; is a Growth Disorders; is a Multiple Abnormalities
